Organism: Homo sapiens
Source: Harmonizome dataset DisGeNET Gene-Disease Associations
Set type: disease
Association: gene-disease associations curated from genetic association studies
Measurement: genetic association by data aggregation from genome-wide association and other genetic association studies

Genes (24):
AIP, CDKN1B, CMAS, DCTN6, EPAS1, IFI27, KIT, MEN1, PDE11A, PDE8B, PDGFRA, PSMD9, SARDH, SDHA, SDHB, SDHC, SDHD, SDS, SORD, SST, TICAM2, TMED7, TMED7-TICAM2, ZNRD2

Set: Carney Triad
Link: https://www.disgenet.org/browser/0/1/0/C1858592
